FOXM1 (forkhead box M1)
Homo sapiens, LncTarD

Positively regulated targets (4):
- OR3A4P (olfactory receptor family 3 subfamily A member 4 pseudogene): Diffuse large b-cell lymphoma, transcriptional regulation, WNT/beta-catenin signaling pathway(+);tumorigenesis(+); PMID 32417392
- TUG1 (taurine up-regulated 1): Osteosarcoma, transcriptional regulation, cell proliferation(+);cell migration(+);cell invasion(+); PMID 30099814
- FRGCA (FOXM1-regulated, gastric cancer associated): Gastric cancer, cell migration(+); PMID 26261500
- PVT1 (Pvt1 oncogene): Gastric cancer, transcriptional regulation, cell growth(+);cell invasion(+); PMID 27756785
